Rab GTPase binding (GO:0017137)
Caenorhabditis elegans, WormEnrichr library GO Molecular Function AutoRIF

Set type: genes linked to the term through PubMed papers that mention both

Genes (153):
exp-1, mig-10, mig-14, sid-2, eipr-1, pept-1, tbc-8, lec-5, ric-4, unc-116, rab-14, glo-3, rund-1, exoc-8, dyn-1, cdk-1, glo-4, lin-10, ida-1, daf-4, pmk-3, sli-1, dyrb-1, daf-2, unc-64,
him-4, madd-3, eva-1, rbd-1, unc-2, rab-10, rabs-5, pha-4, arf-1, rep-1, rab-6.2, rabx-5, hal-3, sand-1, unc-108, tbc-2, wsp-1, unc-11, glr-1, mrp-4, unc-13, rab-8, madd-4, glo-1, dpy-23,
unc-5, zmp-1, rsef-1, unc-63, dma-1, par-5, sid-5, rbf-1, hgrs-1, mtm-1, cccp-1, evl-20, lin-3, sid-1, lgg-1, tub-1, unc-53, vps-34, rab-6.1, piki-1, fos-1, rpm-1, lips-7, ced-2, rab-11.1,
egl-43, vps-16, fsn-1, ced-5, sfa-1, rab-35, rho-1, unc-10, syx-4, dab-1, lrk-1, tbc-10, rme-4, cdh-3, ehbp-1, flcn-1, dyf-11, lst-4, ifta-2, rab-5, unc-31, aex-3, rab-7, cdf-2, sep-1,
arl-8, unc-6, arf-6, rbg-3, ric-19, vps-11, daf-16, sdpn-1, F46C5.9, lmp-1, ced-1, slo-1, vps-35, unc-16, gsa-1, glb-1, rei-1, rme-6, ipla-1, ykt-6, ced-6, vps-33.1, hpo-30, snt-1, unc-79,
cup-5, aex-6, rme-1, ran-1, let-23, rme-8, vps-33.2, Y54E10BR.2, unc-40, vps-41, sid-3, vps-45, dnc-2, unc-29, cav-1, cdc-42, vab-1, eat-17, emb-27, spe-9, lig-4, rab-3, rsf-1, unc-73, sec-8,
ced-10, snx-1, wht-2
